Organism: Homo sapiens
Source: Harmonizome dataset CTD Gene-Chemical Interactions
Set type: chemical
Association: gene-chemical associations by manual literature curation
Measurement: association by literature curation

Genes (7):
DIABLO, PARP1, CASP8, CYCS, CASP3, CAPN2, LGALS3

Gene set: GCS-100
Link: http://ctdbase.org/detail.go?type=chem&acc=C505531
